keratoconjunctivitis sicca
Rattus norvegicus, Rat Genome Database disease ontology annotations

Drying and inflammation of the conjunctiva as a result of insufficient lacrimal secretion. When found in association with XEROSTOMIA and polyarthritis, it is called SJOGREN'S SYNDROME.

Identifier: DOID:12895
Synonyms: KCS
Parent terms: is a dry eye syndrome; is a keratoconjunctivitis
Child terms with annotated genes: Congenital Keratoconjunctivitis Sicca and Ichthyosiform Dermatosis (1)
Evidence codes: ISO sequence orthology

Genes annotated directly (10):
- Adss1 (adenylosuccinate synthase 1): ISO from ClinVar PMID:25741868
- Afg3l2 (AFG3 like matrix AAA peptidase subunit 2): ISO from ClinVar PMID:20725928
- Ccl20 (C-C motif chemokine ligand 20): ISO PMID:20007286
- Ccr5 (C-C motif chemokine receptor 5): ISO PMID:16159632
- Il6 (interleukin 6): ISO PMID:10487957
- Muc4 (mucin 4, cell surface associated): ISO PMID:14507865
- Muc5ac (mucin 5AC, oligomeric mucus/gel-forming): ISO PMID:14507865
- Nrtn (neurturin): ISO PMID:14507865
- Scn8a (sodium voltage-gated channel alpha subunit 8): ISO from ClinVar PMID:25741868
- Tnf (tumor necrosis factor): ISO PMID:10487957

Further genes annotated to more specific terms (1):
- Sack1h (scaffolding CK1 anchoring protein H)
